Transcription factor: RARG (retinoic acid receptor gamma)
Species: Homo sapiens
Database: ChEA3 tissue library, urinary
Content: genes co-expressed with the factor in samples of this tissue

Co-expressed genes (300):
TRIM29, CDC42BPG, NECTIN1, CRYBG2, RHOV, ZNF385A, LYPD3, RAPGEFL1, KRT13, HR, RBBP8NL, P2RY2, SACK1H, LY6D, PKP3, ZNF750, LRATD1, TMEM79, EPN3, KRT19, FXYD3, ZBTB7C, EVPL, JUP, KRT4,
NHSL3, RIPK3, TTC22, WNT10A, HS3ST6, PITX1, MYH14, EPHA1, DUOX1, LAD1, MAPK13, TNK1, SMIM22, KRT15, C6orf132, PRICKLE3, ZNF185, SYTL1, FOXN1, CAPN1, FUT3, SFN, MMP28, PLEKHN1, ESRP2,
RAB25, TOM1L2, TINCR, NBEAL2, CBLC, ANXA8L1, TJP3, SH3PXD2A, PROM2, PPL, SACK1C, DUOXA1, ZBTB7B, PPP1R13L, S100A9, SPINT1, CYMP, ANXA8, SREBF1, PGLYRP3, SSH3, GM2AP1, PKP1, TFAP2C, TMEM184A,
MICALL1, ARHGAP23, RP11-347H15.1, TMEM229B, LPCAT4, ARHGAP27, NOTCH3, FABP12, DTX2, NOTCH1, KLF5, AC007742.3, ELOCP26, INAVA, SLC25A5P4, ARHGEF19, CORO2A, CNOT12, PTK6, GABRQ, PRYP3, HES2, CUL9, H3C11, LIMK2,
LGALS7B, DDR1, SMCP, POU2AF2, RP11-61D1.2, DUX4L7, PHLDA3, GJB5, KCNK7, ALDH3B2, CDY5P, CDY9P, LSR, SH3BP1, BICDL2, VSNL1, DQX1, CASP1P2, TACSTD2, RP11-754I20.1, DTX4, RP11-152F13.13, PLCD1, REEP4, S100A8,
PLEKHH3, GNA15, NECTIN4, PGBDF, NIBAN2, B3GALT4, FABP5P7, GBP6, CLDN7, CLIC3, ESRP1, SDC1, PRY, PLEKHA7, IRF6, GPC1, EHF, BCL9L, RP11-191A15.1, DSG3, FABP5, CRACDL, PLEKHG6, KRT5, DUX4L50,
SNX33, THEM6, CAPNS2, RNASEH2CP1, GRHL2, EVPLL, OVOL1, CYSRT1, MALL, DUX4L8, SYT8, ELF3, RPS2P25, DIPK2A, FOXQ1, CTNND1, CYCSP6, PERP, NTF4, HEBP2, UNC93B1, ADH7, HSPB1, SULT2B1, FAT2,
CLEC2A, GUCY2D, S100P, MARK2, LPAR5, TBCD, CRYBG1, RAI1, FAM110A, RPL31P53, EHBP1L1, CCL17, GMIP, PDLIM1, LRRC1, RP11-373A6.1, CARS1P2, ITPKC, CIMAP2, FOXA1, KRT16, ITPRIPL2, SRC, BICD2, OVOL2,
OTOP3, H3C4, RP11-544M22.13, PACSIN3, TNFAIP2, DEF6, KDF1, ZDHHC5, MKNK2, ERBB3, TP53AIP1, IQANK1, KRT16P3, RP11-706C16.13, SEMA3F, RAP2B, GPR87, ST14, ADGRF4, RHOD, MPP7, CT45A10, C1orf116, PWWP2B, PCDHGB1,
AQP3, AC012078.2, CALML3, GIPC1, PCDHB8, GPR78, WNT7B, CERS3, FOXL2, CDC50B, AC010677.5, CNKSR1, SACK1F, RIPK4, CEBPA, TMC6, CRABP2, PTPRU, GM2A, BARX2, S100A14, ZBTB7A, LGI3, VILL, MST1R,
SRMS, GJD3, CAPNS1P1, CARD18, INPP5D, CDH1, CSTA, PADI1, MMEL1, CASZ1, TP63, GRIN2D, VN1R21P, IRF5, PITPNM3, ITGB4, KCNN4, PIK3C2B, PLXNA1, RAB15, TMEM63B, RXRA, ANXA1, A2ML1, OR7M1P,
RP11-368J22.2, SOX21, ANXA11, PRKD2, UPK3B, MYD88, TRERF1, GRHL3, DSP, MOB3C, PPP1R3D, ANKRD30BL, FRMD8, STAP2, ANKRD65, PCDH1, JMJD7, TULP1, IL4R, CELSR2, GOLGA2P10, GJB3, AHNAK, TNNI2, AC006987.6
